microvillus organization
Canis lupus familiaris, Gene Ontology annotations

A process that is carried out at the cellular level which results in the assembly, arrangement of constituent parts, or disassembly of a microvillus, a thin cylindrical membrane-covered projection on the surface of a cell.

Identifier: GO:0032528
Synonyms: microvillus organisation
Parent terms: is a plasma membrane bounded cell projection organization
Child terms with annotated genes: microvillus assembly (2)
Aspect: biological process
Evidence codes: IBA biological aspect of ancestor

Genes annotated directly (1):
- PROM2 (prominin 2): involved in, IBA

Further genes annotated to more specific terms (2):
- EZR (ezrin)
- NHERF1 (NHERF family PDZ scaffold protein 1)
